microRNA set: RP5-983L19.2
Species: Homo sapiens
Database: miEAA, NPInter mature

microRNAs (1):
hsa-miR-106a-3p
